# response to platelet-derived growth factor

Organism: Homo sapiens
Source: Harmonizome dataset GO Biological Process Annotations 2025
Set type: biological process
Association: gene-biological process associations from curated gene annotations
Measurement: association by literature curation

Any process that results in a change in state or activity of a cell or an organism (in terms of movement, secretion, enzyme production, gene expression, etc.) as a result of a platelet-derived growth factor stimulus. (Gene Ontology, GO_0036119)

Genes (10):
- CORO1B (coronin 1B)
- DDX18 (DEAD-box helicase 18)
- FER (FER tyrosine kinase)
- HAS2 (hyaluronan synthase 2)
- HDAC1 (histone deacetylase 1)
- MARS1 (methionyl-tRNA synthetase 1)
- MTSS2 (MTSS I-BAR domain containing 2)
- PDGFB (platelet derived growth factor subunit B)
- SPAM1 (sperm adhesion molecule 1)
- SYAP1 (synapse associated protein 1)

Link: http://amigo.geneontology.org/amigo/term/GO:0036119
